Organism: Rattus norvegicus
Source: Gene Ontology annotations
Aspect: cellular component
Evidence codes: IBA biological aspect of ancestor; IDA direct assay; IEA electronic annotation; ISO sequence orthology; ISS sequence or structural similarity

Genes annotated directly (23):
- Bloc1s6 (biogenesis of lysosomal organelles complex 1 subunit 6): is active in, IEA
- Daw1 (dynein assembly factor with WD repeats 1): located in, ISS
- Ttll6 (tubulin tyrosine ligase like 6): is active in, IBA; ISO | located in, IEA; ISO
- Armc9 (armadillo repeat containing 9): is active in, IBA | located in, IEA; ISS; ISO
- Alms1: located in, IDA PMID:21071598; ISO
- Lca5 (lebercilin LCA5): located in, IDA PMID:17546029; ISO
- Ccdc57 (coiled-coil domain containing 57): is active in, IEA; ISO
- Rab28 (RAB28, member RAS oncogene family): located in, IDA PMID:23746546
- Ift80 (intraflagellar transport 80): is active in, IEA; ISO
- Ttll7 (tubulin tyrosine ligase like 7): is active in, ISO
- Cimap3 (ciliary microtubule associated protein 3): is active in, ISO | located in, ISO
- Ttll4 (tubulin tyrosine ligase like 4): is active in, IBA; IEA; ISO
- Nphp4 (nephrocystin 4): is active in, IBA | located in, IDA PMID:17558407
- Ofd1 (Ofd1 centriole and centriolar satellite protein): is active in, ISO | located in, ISO
- Gas2l2 (growth arrest-specific 2 like 2): colocalizes with, IEA | located in, ISO
- Rpgrip1l (Rpgrip1-like): located in, IDA PMID:17558407; IEA; ISO
- Saxol1 (stabilizer of axonemal microtubules like 1): is active in, IBA | located in, ISS
- Prkca (protein kinase C, alpha): is active in, IEA; ISO
- Exoc7 (exocyst complex component 7): is active in, ISO
- Cetn4 (centrin 4): located in, IEA
- Nek4 (NIMA-related kinase 4): located in, IDA PMID:21685204
- Fam161a (FAM161 centrosomal protein A): located in, IDA PMID:22940612; ISO
- Cep290 (centrosomal protein 290): located in, IDA PMID:17558407; IDA PMID:22940612

Genes annotated directly: located in, ISO (77):
- Whrn (whirlin)
- Odf2 (outer dense fiber of sperm tails 2)
- Ush2a (usherin)
- Psen2 (presenilin 2)
- Hdac6 (histone deacetylase 6)
- Cep44 (centrosomal protein 44)
- Cfap70 (cilia and flagella associated protein 70)
- Cfap90 (cilia and flagella associated protein 90)
- Nedd1 (NEDD1 gamma-tubulin ring complex targeting factor)
- Bbs7 (Bardet-Biedl syndrome 7)
- Wrap73 (WD repeat containing, antisense to TP73)
- Map4 (microtubule-associated protein 4)
- Spice1 (spindle and centriole associated protein 1)
- Bbs5 (Bardet-Biedl syndrome 5)
- Cfap144 (cilia and flagella associated protein 144)
- Cys1 (cystin 1)
- Akt1 (AKT serine/threonine kinase 1)
- Cntrob (centrobin, centriole duplication and spindle assembly protein)
- Agbl4 (AGBL carboxypeptidase 4)
- Ccdc88a (coiled-coil and HOOK domain protein 88A)
- Bbs4 (Bardet-Biedl syndrome 4)
- Rabl2 (RAB, member of RAS oncogene family like 2)
- Akap9 (A-kinase anchoring protein 9)
- Poln (DNA polymerase nu)
- Cdkl5 (cyclin-dependent kinase-like 5)
- Ift52 (intraflagellar transport 52)
- Sdccag8 (SHH signaling and ciliogenesis regulator SDCCAG8)
- Togaram1 (TOG array regulator of axonemal microtubules 1)
- Rabep2 (rabaptin, RAB GTPase binding effector protein 2)
- Ezr (ezrin)
- Cetn2 (centrin 2)
- Jade1 (jade family PHD finger 1)
- Erc1 (ELKS/RAB6-interacting/CAST family member 1)
- Mapre1 (microtubule-associated protein, RP/EB family, member 1)
- Kncn (kinocilin)
- Cetn3 (centrin 3)
- Spag5 (sperm associated antigen 5)
- Cadps2 (calcium dependent secretion activator 2)
- Cdk2 (cyclin dependent kinase 2)
- Alpk1 (alpha-kinase 1)
- Irs1 (insulin receptor substrate 1)
- Ruvbl1 (RuvB-like AAA ATPase 1)
- Intu (inturned planar cell polarity protein)
- Nedd9 (neural precursor cell expressed, developmentally down-regulated 9)
- Cby1 (chibby 1, beta catenin antagonist)
- Kif7 (kinesin family member 7)
- Arl3 (ARF like GTPase 3)
- Ccdc170 (coiled-coil domain containing 170)
- Pcnt (pericentrin)
- Cpap (centrosome assembly and centriole elongation protein)
- Dctn1 (dynactin subunit 1)
- Slain2 (SLAIN motif family, member 2)
- Tbc1d31 (TBC1 domain family, member 31)
- Gli2 (GLI family zinc finger 2)
- Cibar1 (CBY1 interacting BAR domain containing 1)
- Mkks (MKKS centrosomal shuttling protein)
- Ccsap (centriole, cilia and spindle-associated protein)
- Tacc3 (transforming, acidic coiled-coil containing protein 3)
- Mark4 (microtubule affinity regulating kinase 4)
- Ttbk2 (tau tubulin kinase 2)
- Haus3 (HAUS augmin-like complex, subunit 3)
- Rpgr (retinitis pigmentosa GTPase regulator)
- Cep43 (centrosomal protein 43)
- Dctn2 (dynactin subunit 2)
- Pin1 (peptidylprolyl cis/trans isomerase, NIMA-interacting 1)
- Gle1 (GLE1 RNA export mediator)
- Ccdc66 (coiled-coil domain containing 66)
- Arl2bp (ARF like GTPase 2 binding protein)
- Ckap2 (cytoskeleton associated protein 2)
- Odad3 (outer dynein arm docking complex subunit 3)
- Tbata (thymus, brain and testes associated)
- Kif17 (kinesin family member 17)
- Saxo1 (stabilizer of axonemal microtubules 1)
- Csnk1d (casein kinase 1, delta)
- Psmb4 (proteasome 20S subunit beta 4)
- Tex12 (testis expressed 12)
- Tbc1d7 (TBC1 domain family, member 7)

Genes annotated directly: is active in, IBA | located in, ISS; ISO (8):
Ahi1, Cep19, Cfap20, Drc4, Dync2li1, Dzip1l, Ift81, Spata7

Genes annotated directly: is active in, IBA (6):
Saxo2, Ttll2, Ift172, Ttll13, Fbxw8, Rilpl2

Genes annotated directly: located in, IEA; ISO (60):
- Agbl2 (AGBL carboxypeptidase 2)
- Bbip1 (BBSome interacting protein 1)
- C2cd3 (C2 domain containing 3 centriole elongation regulator)
- Camsap3 (calmodulin regulated spectrin-associated protein family, member 3)
- Ccdc178 (coiled-coil domain containing 178)
- Ccdc81 (coiled-coil domain containing 81)
- Cdc45 (cell division cycle 45)
- Cdk5rap2 (CDK5 regulatory subunit associated protein 2)
- Cenpf (centromere protein F)
- Cep128 (centrosomal protein 128)
- Cep131 (centrosomal protein 131)
- Cep170 (centrosomal protein 170)
- Cep192 (centrosomal protein 192)
- Cep250 (centrosomal protein 250)
- Cep350 (centrosomal protein 350)
- Cep89 (centrosomal protein 89)
- Cfap410 (cilia and flagella associated protein 410)
- Cimip2a (ciliary microtubule inner protein 2A)
- Crocc (ciliary rootlet coiled-coil, rootletin)
- Daam1 (dishevelled associated activator of morphogenesis 1)
- Disc1 (DISC1 scaffold protein)
- Dlg5 (discs large MAGUK scaffold protein 5)
- Drc10 (dynein regulatory complex subunit 10)
- Drc2 (dynein regulatory complex subunit 2)
- Dync2i2 (dynein 2 intermediate chain 2)
- Efhc2 (EF-hand domain containing 2)
- Enkd1 (enkurin domain containing 1)
- Evc (EvC ciliary complex subunit 1)
- Fam184a (family with sequence similarity 184, member A)
- Gli1 (GLI family zinc finger 1)
- Ift122 (intraflagellar transport 122)
- Ift57 (intraflagellar transport 57)
- Ift74 (intraflagellar transport 74)
- Ift88 (intraflagellar transport 88)
- Iqcb1 (IQ motif containing B1)
- Katnip (katanin interacting protein)
- Kif20b (kinesin family member 20B)
- Kifap3 (kinesin-associated protein 3)
- Lrrc45 (leucine rich repeat containing 45)
- Map2k1 (mitogen activated protein kinase kinase 1)
- Mlf1 (myeloid leukemia factor 1)
- Mphosph9 (M-phase phosphoprotein 9)
- Nin (ninein)
- Nme3 (NME/NM23 nucleoside diphosphate kinase 3)
- Odf2l (outer dense fiber of sperm tails 2-like)
- Pcm1 (pericentriolar material 1)
- Pkhd1 (PKHD1 ciliary IPT domain containing fibrocystin/polyductin)
- Poc1a (POC1 centriolar protein A)
- Rp2 (RP2 activator of ARL3 GTPase)
- Rttn (rotatin)
- Saxo4 (stabilizer of axonemal microtubules 4)
- Sclt1 (sodium channel and clathrin linker 1)
- Stil (STIL, centriolar assembly protein)
- Tapt1 (transmembrane anterior posterior transformation 1)
- Tbc1d30 (TBC1 domain family, member 30)
- Topors (TOP1 binding arginine/serine rich protein, E3 ubiquitin ligase)
- Ttc8 (tetratricopeptide repeat domain 8)
- Tubg1 (tubulin, gamma 1)
- Ush1g (USH1 protein network component sans)
- Wdr11 (WD repeat domain 11)

Genes annotated directly: located in, ISS; ISO (18):
- Cdk10 (cyclin-dependent kinase 10)
- Nme7 (NME/NM23 family member 7)
- Mapk15 (mitogen-activated protein kinase 15)
- Atxn10 (ataxin 10)
- Fank1 (fibronectin type III and ankyrin repeat domains 1)
- Ptk2 (protein tyrosine kinase 2)
- Spaca9 (sperm acrosome associated 9)
- C8h11orf97 (similar to human chromosome 11 open reading frame 97)
- Ptpn23 (protein tyrosine phosphatase, non-receptor type 23)
- Luzp1 (leucine zipper protein 1)
- Cyld (CYLD lysine 63 deubiquitinase)
- B9d1 (B9 domain containing 1)
- Ccdc146 (coiled-coil domain containing 146)
- Cilk1 (ciliogenesis associated kinase 1)
- Mks1 (MKS transition zone complex subunit 1)
- Aurka (aurora kinase A)
- Wdr35 (WD repeat domain 35)
- Csnk1a1 (casein kinase 1, alpha 1)

Genes annotated directly: is active in, IBA | located in, IEA; ISO (10):
- Cep78 (centrosomal protein 78)
- Cfap100 (cilia and flagella associated protein 100)
- Cfap263 (cilia and flagella associated protein 263)
- Cibar2 (CBY1 interacting BAR domain containing 2)
- Cplane2 (ciliogenesis and planar polarity effector complex subunit 2)
- Dzip1 (DAZ interacting zinc finger protein 1)
- Fbf1 (Fas binding factor 1)
- Ift140 (intraflagellar transport 140)
- Ift20 (intraflagellar transport 20)
- Ift56 (intraflagellar transport 56)

Genes annotated directly: is active in, IBA | located in, ISO (13):
Bbs2, Cep20, Cep63, Cfap126, Entr1, Entr1l1, Entr1l2, Entr1l3, Ift54, Kiaa0586, Poc1b, Rilpl1, Ssna1

Genes annotated directly: is active in, IBA | located in, ISS; IEA; ISO (5):
Ssx2ip, Cep41, Cfap206, Cfap157, Ccdc61

Genes annotated directly: located in, ISS; IEA; ISO (4):
- Rab8a (RAB8A, member RAS oncogene family)
- Arhgap35 (Rho GTPase activating protein 35)
- Camsap2 (calmodulin regulated spectrin-associated protein family, member 2)
- B9d2 (B9 domain containing 2)

Genes annotated directly: is active in, IBA; ISO (4):
Ttll1 Ttll11 Ttll5 Ttll9

Further genes annotated to more specific terms (1):
Cdc14a

GO term: ciliary basal body
A membrane-tethered, short cylindrical array of microtubules and associated proteins found at the base of a eukaryotic cilium (also called flagellum) that is similar in structure to a centriole and derives from it. The cilium basal body is the site of assembly and remodeling of the cilium and serves as a nucleation site for axoneme growth. As well as anchoring the cilium, it is thought to provide a selective gateway regulating the entry of ciliary proteins and vesicles by intraflagellar transport.
Identifier: GO:0036064
Synonyms: cilial basal body; cilium basal body; kinetosome; microtubule basal body
Parent terms: is a microtubule organizing center; part of cilium
Child terms with annotated genes: kinociliary basal body (3)
